canal lumen morphology variant
Caenorhabditis elegans, WormBase phenotype annotations

Animals exhibit variations in the form, structure or composition of the internal space of the excretory canal compared to control animals.

Identifier: WBPhenotype:0000377
Parent terms: is a excretory canal morphology variant

Genes whose perturbation gives this phenotype (1):
- exc-4 (Chloride intracellular channel exc-4): (allele) WBPaper00027655
